# Arx (aristaless related homeobox)

Organism: Mus musculus
Source: TFLink, small-scale evidence

Targets (2):
- Kdm5c (lysine demethylase 5C): inferred by curator [TRRUST]; PMID 23246292, 29087512
- Shh (sonic hedgehog signaling molecule): inferred by curator [TRRUST]; PMID 29087512, 24968361
